Organism: Homo sapiens
Source: Harmonizome dataset GO Biological Process Annotations 2023
Set type: biological process
Association: gene-biological process associations from curated gene annotations
Measurement: association by literature curation

Genes (11):
BUB3 KNL1 CDK1 SPDL1 TTK ZWILCH AURKB IK CHAMP1 ZW10 MTBP

Gene list: protein localization to condensed chromosome
Link: http://amigo.geneontology.org/amigo/term/GO_1903083
